Gene set: calcium ion import (GO:0070509)
Species: Danio rerio
Database: FishEnrichr library GO Biological Process 2018
Set type: genes annotated to a Gene Ontology biological process

Genes (25):
- mcur1 (mitochondrial calcium uniporter regulator 1)
- vdac2 (voltage-dependent anion channel 2)
- cacna1g (calcium voltage-gated channel subunit alpha1 G)
- cacna1eb (calcium voltage-gated channel subunit alpha1 Eb)
- smdt1b (single-pass membrane protein with aspartate-rich tail 1b)
- cacna1ab (calcium voltage-gated channel subunit alpha1 Ab)
- cacna1bb (calcium voltage-gated channel subunit alpha1 Bb)
- cacna1da (calcium voltage-gated channel subunit alpha1 Da)
- cacna1c (calcium voltage-gated channel subunit alpha1 C)
- cacna1ia (calcium voltage-gated channel subunit alpha1 Ia)
- cacna1hb (calcium voltage-gated channel subunit alpha1 Hb)
- cacna1ba (calcium voltage-gated channel subunit alpha1 Ba)
- nr3c1 (nuclear receptor subfamily 3, group C, member 1 (glucocorticoid receptor))
- cacna1sa (calcium voltage-gated channel subunit alpha1 Sa)
- slc4a1b (solute carrier family 4 member 1b (Diego blood group))
- cacna1aa (calcium voltage-gated channel subunit alpha1 Aa)
- cacna1sb (calcium voltage-gated channel subunit alpha1 Sb)
- cacna1db (calcium voltage-gated channel subunit alpha1 Db)
- cacna1fa (calcium voltage-gated channel subunit alpha1 Fa)
- cacna1ha (calcium voltage-gated channel subunit alpha1 Ha)
- cacna1fb (calcium voltage-gated channel subunit alpha1 Fb)
- mcu (mitochondrial calcium uniporter)
- bcl2l16 (BCL2 like 16)
- trpv6 (transient receptor potential cation channel, subfamily V, member 6)
- micu1 (mitochondrial calcium uptake 1)
